Monoclonal Gammapathies
Homo sapiens, DisGeNET, all sources

UMLS: C1136085
Class: Neoplastic Process

Score below 0.1, mostly text-mined (62):
MAG, MYD88, MYOM2, SDC1, CD38, IL1A, IL1B, MYC, NCAM1, CXCR4, BCL2, MS4A1, CDH1, RCBTB2, EPHA3, ESR1, FCGR3A, GPT, HAS1, CFH, HIF1A, HRAS, IGSF3, IFNA2, IGF1,
IGHG3, IL6ST, IL10, ITGAX, KIT, LY9, DNAJB9, MLH1, GNE, PTPN6, RB1, SLC1A5, STAT3, SYK, TRBV20OR9-2, TGFB1, TGFBI, TP53, TTR, VEGFA, SLC7A5, CDR3, NR0B2, SOCS1, MSC,
NCR2, NCR1, LRPPRC, PRSS21, TNFRSF13B, LAT, KRT20, IL21, SLCO6A1, NCR3, GSTK1, PIM3
